Organism: Homo sapiens
Source: BloodGen3 blood transcription modules
Method: co-expression across 16 blood transcriptome conditions

Genes (48):
HIF1A, KPNA1, ARF1, POLR2M, ZNF692, UBE2K, ATP6V1H, ATP2A3, ARMC7, RAB37, HS.483906, HS.550193, AZI2, DCTN4, ILK, CDC42EP4, ZRANB1, B4GALT1, RELB, PHF20L1, SERTAD1, TP53INP2, CRACR2B, CAMK1D, STRN, KLHL21,
CIC, MGAT4B, TOP1P2, CASZ1, COPG1, OTUD1, RILP, NLRP3, SPAST, ADORA2A, BIRC2, TTYH3, AGPAT1, WTAP, GATAD2B, KCTD13, PRMT5, ARAP2, NAB1, SLC44A1, MIR22HG, TMEM184B

Module: M15.12
Module aggregate: A33
